Relations of Homo sapiens SNPH in MSigDB transcription factor motif sets, through Pathway Commons

SNPH has its expression controlled by BACH1; E2F1; ESRRA; JUN; MAZ; MYOD1; REPIN1; RFX1; SF1; SMAD1.